cellular carbohydrate catabolic process
Homo sapiens, Harmonizome dataset GO Biological Process Annotations

The chemical reactions and pathways resulting in the breakdown of carbohydrates, any of a group of organic compounds based of the general formula Cx(H2O)y, as carried out by individual cells. (Gene Ontology, GO_0044275)

Link: http://amigo.geneontology.org/amigo/term/GO:0044275
Set type: biological process
Association: gene-biological process associations from curated gene annotations
Measurement: association by literature curation

Genes (29):
- ABHD10 (abhydrolase domain containing 10, depalmitoylase)
- ADRB1 (adrenoceptor beta 1)
- AGL (amylo-alpha-1,6-glucosidase and 4-alpha-glucanotransferase)
- CPS1 (carbamoyl-phosphate synthase 1)
- ENOSF1 (enolase superfamily member 1)
- G6PC1 (glucose-6-phosphatase catalytic subunit 1)
- GAA (alpha glucosidase)
- GK (glycerol kinase)
- GK2 (glycerol kinase 2)
- GK5 (glycerol kinase 5)
- GPD2 (glycerol-3-phosphate dehydrogenase 2)
- GYG1 (glycogenin 1)
- GYG2 (glycogenin 2)
- IDNK (IDNK gluconokinase)
- MANBA (mannosidase beta)
- MGAM (maltase-glucoamylase)
- MIOX (myo-inositol oxygenase)
- PGM1 (phosphoglucomutase 1)
- PGM2 (phosphoglucomutase 2)
- PHKA1 (phosphorylase kinase regulatory subunit alpha 1)
- PHKA2 (phosphorylase kinase regulatory subunit alpha 2)
- PHKB (phosphorylase kinase regulatory subunit beta)
- PHKG1 (phosphorylase kinase catalytic subunit gamma 1)
- PHKG2 (phosphorylase kinase catalytic subunit gamma 2)
- PYGB (glycogen phosphorylase B)
- PYGL (glycogen phosphorylase L)
- PYGM (glycogen phosphorylase, muscle associated)
- SORD (sorbitol dehydrogenase)
- TREH (trehalase)
